# AMP salvage

Organism: Rattus norvegicus
Source: Gene Ontology annotations
Aspect: biological process
Evidence codes: IBA biological aspect of ancestor; IEA electronic annotation; ISO sequence orthology

The chemical reactions and pathways resulting in the formation of adenosine monophosphate (AMP) from derivatives of it (either adenine, ADP or adenosine 3',5'-bisphosphate) without de novo synthesis.

Genes annotated directly (7):
- Ada (adenosine deaminase): involved in, ISO
- Adk (adenosine kinase): involved in, IEA; ISO
- Adsl (adenylosuccinate lyase): involved in, IEA; ISO
- Adss1 (adenylosuccinate synthase 1): involved in, IEA; ISO
- Adss2 (adenylosuccinate synthase 2): involved in, IEA
- Aprt (adenine phosphoribosyl transferase): acts upstream of or within, ISO | involved in, IBA; IEA; ISO
- Hprt1 (hypoxanthine phosphoribosyltransferase 1): involved in, ISO

Identifier: GO:0044209
Synonyms: adenosine monophosphate salvage; AMP biosynthetic process via salvage pathway
Parent terms: is a AMP biosynthetic process; is a purine ribonucleotide salvage
